GO term: phosphatidylserine decarboxylase activity
Species: Xenopus tropicalis
Database: Gene Ontology annotations
Description: Catalysis of the reaction: H+ + phosphatidyl-L-serine = CO2 + phosphatidylethanolamine.
Identifier: GO:0004609
Parent terms: is a carboxy-lyase activity
Aspect: molecular function
Evidence codes: IBA biological aspect of ancestor; IEA electronic annotation

Genes annotated directly (2):
- pisd (phosphatidylserine decarboxylase): enables, IEA; IBA
- pisdl (phosphatidylserine decarboxylase like): enables, IEA; IBA
